AMO-1
Homo sapiens, Harmonizome dataset Sanger Dependency Map Cancer Cell Line Proteomics

cell line derived from Plasma Cell Myeloma Metastasis (Cell Model Passports, SIDM00993)

Link: https://cellmodelpassports.sanger.ac.uk/passports/SIDM00993
Set type: cell line
Association: gene-cell line associations by differential expression of genes across cell lines
Measurement: protein expression by mass spectrometry

Higher abundance (99):
- FKBP11 (FKBP prolyl isomerase 11)
- MTMR12 (myotubularin related protein 12)
- SCO2 (synthesis of cytochrome C oxidase 2)
- CLUH (CLUH binding protein of NUMT mRNA)
- ANKZF1 (ankyrin repeat and zinc finger peptidyl tRNA hydrolase 1)
- PLCH1 (phospholipase C eta 1)
- TARS2 (threonyl-tRNA synthetase 2, mitochondrial)
- LTN1 (listerin E3 ubiquitin protein ligase 1)
- PMVK (phosphomevalonate kinase)
- SERPINE1 (serpin family E member 1)
- SDC1 (syndecan 1)
- TRADD (TNFRSF1A associated via death domain)
- RAPGEF2 (Rap guanine nucleotide exchange factor 2)
- SULF2 (sulfatase 2)
- TRHDE (thyrotropin releasing hormone degrading enzyme)
- NHERF1 (NHERF family PDZ scaffold protein 1)
- PCDHB4 (protocadherin beta 4)
- SCPEP1 (serine carboxypeptidase 1)
- SHMT1 (serine hydroxymethyltransferase 1)
- UAP1 (UDP-N-acetylglucosamine pyrophosphorylase 1)
- ARHGAP30 (Rho GTPase activating protein 30)
- ENGASE (endo-beta-N-acetylglucosaminidase)
- RDH14 (retinol dehydrogenase 14)
- ARHGEF2 (Rho/Rac guanine nucleotide exchange factor 2)
- CDON (cell adhesion associated, oncogene regulated)
- CASP3 (caspase 3)
- LOC442389
- FMNL1 (formin like 1)
- YWHAQ (tyrosine 3-monooxygenase/tryptophan 5-monooxygenase activation protein theta)
- MCL1 (MCL1 apoptosis regulator, BCL2 family member)
- ME2 (malic enzyme 2)
- SEC23B (SEC23 homolog B, COPII component)
- MEF2D (myocyte enhancer factor 2D)
- AHNAK2 (AHNAK nucleoprotein 2)
- AGK (acylglycerol kinase)
- HSP90B1 (heat shock protein 90 beta family member 1)
- ACAD8 (acyl-CoA dehydrogenase family member 8)
- RNY3P2 (RNY3 pseudogene 2)
- CERS2 (ceramide synthase 2)
- JCHAIN (joining chain of multimeric IgA and IgM)
- FAHD2A (fumarylacetoacetate hydrolase domain containing 2A)
- IL2RG (interleukin 2 receptor subunit gamma)
- PTPRF (protein tyrosine phosphatase receptor type F)
- IGKC (immunoglobulin kappa constant)
- FDX1 (ferredoxin 1)
- NFX1 (nuclear transcription factor, X-box binding 1)
- PTPN6 (protein tyrosine phosphatase non-receptor type 6)
- ACSS1 (acyl-CoA synthetase short chain family member 1)
- LIMD1 (LIM domain containing 1)
- HOMER3 (homer scaffold protein 3)
- FDPS (farnesyl diphosphate synthase)
- FGFR1OP2 (FGFR1 oncogene partner 2)
- SLAIN2 (SLAIN family member 2)
- CORO7 (coronin 7)
- STS (steroid sulfatase)
- DNPEP (aspartyl aminopeptidase)
- SETD2 (SET domain containing 2, histone lysine methyltransferase)
- ENSA (endosulfine alpha)
- ERCC2 (ERCC excision repair 2, TFIIH core complex helicase subunit)
- MBD2 (methyl-CpG binding domain protein 2)
- TPP2 (tripeptidyl peptidase 2)
- UCK2 (uridine-cytidine kinase 2)
- PRKRIP1 (PRKR interacting protein 1)
- AASDHPPT (aminoadipate-semialdehyde dehydrogenase-phosphopantetheinyl transferase)
- KRT14 (keratin 14)
- SUB1 (SUB1 regulator of transcription)
- EPPK1 (epiplakin 1)
- MOV10 (Mov10 RNA helicase)
- MZB1 (marginal zone B and B1 cell specific protein)
- CHD6 (chromodomain helicase DNA binding protein 6)
- GOT1 (glutamic-oxaloacetic transaminase 1)
- PRPF31 (pre-mRNA processing factor 31)
- PDIA6 (protein disulfide isomerase family A member 6)
- SNX18 (sorting nexin 18)
- SLC9D1 (solute carrier family 9 member D1)
- SMCHD1 (structural maintenance of chromosomes flexible hinge domain containing 1)
- RPIA (ribose 5-phosphate isomerase A)
- CTSS (cathepsin S)
- DCAF8 (DDB1 and CUL4 associated factor 8)
- IGHA1 (immunoglobulin heavy constant alpha 1)
- ACP1 (acid phosphatase 1)
- ALDH9A1 (aldehyde dehydrogenase 9 family member A1)
- GLDC (glycine decarboxylase)
- ZNF622 (zinc finger protein 622)
- ADI1 (acireductone dioxygenase 1)
- AGPAT2 (1-acylglycerol-3-phosphate O-acyltransferase 2)
- YIPF1 (Yip1 domain family member 1)
- TRMU (tRNA mitochondrial 2-thiouridylase)
- TXNDC5 (thioredoxin domain containing 5)
- REXO2 (RNA exonuclease 2)
- GALK2 (galactokinase 2)
- GATAD2B (GATA zinc finger domain containing 2B)
- UAP1L1 (UDP-N-acetylglucosamine pyrophosphorylase 1 like 1)
- PREB (prolactin regulatory element binding)
- HYOU1 (hypoxia up-regulated 1)
- CPSF3 (cleavage and polyadenylation specific factor 3)
- CCDC121 (coiled-coil domain containing 121)
- DLAT (dihydrolipoamide S-acetyltransferase)
- USP7 (ubiquitin specific peptidase 7)

Lower abundance (100):
NRAS, XRCC4, TNC, RBM47, AFF1, PEX16, SERPINB6, GOLGA4, FZD7, NT5C2, HSD17B4, DOCK6, NDUFAF1, ABHD16A, ASL, UBIAD1, PEX14, DHX9, REXO4, GSN, GNB3, VAPB, UXS1, GZMA, HMGN5,
TMEM98, HERC1, GATAD1, RABGAP1, LMNB1, SEC22B, RAB3GAP1, VARS2, TAF5, BAD, CHEK1, HINT3, CAPZA1, FRK, STX6, NPTN, LOC101060177, IGF2BP2, SIGIRR, ERLIN1, ITGA11, FAM177A1, TK2, OSBPL11, RAB14,
AIDA, RNF167, PTTG1IP, EXD2, LETM1, SPTLC1, CALCOCO1, SDR39U1, RCN1, UBE2B, ACBD6, UBP1, PRNP, RHOT2, SNAP23, GINS1, KRT8, TGOLN2, DEK, CSNK1D, ENTPD1, GPX8, ZYX, SCP2, ATP1A1,
MLLT1, VMA22, URM1, PYGO2, BNIP3L, MCU, MUC3A, HAUS4, RMI2, GOLGA5, KNSTRN, IDH2, MYO7A, STRIP1, FREM3, LGALSL, SYNJ2BP, CALD1, MAP7D1, CHP1, PAK1IP1, PTBP2, MED29, MIA3, SRSF9
